GO term: tRNA (cytidine-N3)-methyltransferase activity
Species: Drosophila melanogaster
Database: Gene Ontology annotations
Description: Catalysis of the reaction: a cytidine in tRNA + S-adenosyl-L-methionine = an N3-methylcytidine in tRNA + H+ + S-adenosyl-L-homocysteine.
Identifier: GO:0052735
Synonyms: S-adenosyl-L-methionine:tRNA (cytosine-3-)-methyltransferase activity; S-adenosyl-L-methionine:tRNA cytosine-3-methyltransferase activity; transfer ribonucleate cytosine 3-methyltransferase activity; tRNA (cytidine-3-)-methyltransferase activity; tRNA (cytosine 3)-methyltransferase activity; tRNA (cytosine-3-)-methyltransferase activity
Parent terms: is a tRNA (cytidine) methyltransferase activity
Aspect: molecular function
Evidence codes: IBA biological aspect of ancestor; IEA electronic annotation

Genes annotated directly (2):
- CG34195 (uncharacterized protein): enables, IEA
- Mettl2 (Methyltransferase like 2): enables, IBA; IEA
